Organism: Homo sapiens
Source: Harmonizome dataset Pathway Commons Protein-Protein Interactions
Set type: interacting protein
Association: protein-protein associations from low-throughput or high-throughput protein-protein interaction data
Measurement: association by data aggregation

Genes (7):
- ABCC3 (ATP binding cassette subfamily C member 3)
- NCOA1 (nuclear receptor coactivator 1)
- NCOA2 (nuclear receptor coactivator 2)
- NR1H4 (nuclear receptor subfamily 1 group H member 4)
- RXRA (retinoid X receptor alpha)
- SLC10A2 (solute carrier family 10 member 2)
- SLC10A6 (solute carrier family 10 member 6)

Gene set: FABP6
fatty acid binding protein 6, ileal. This gene encodes the ileal fatty acid binding protein. Fatty acid binding proteins are a family of small, highly conserved, cytoplasmic proteins that bind long-chain fatty acids and other hydrophobic ligands. FABP6 and FABP1 (the liver fatty acid binding protein) are also able to bind bile acids. It is thought that FABPs roles include fatty acid uptake, transport, and metabolism. Transcript variants generated by alternate transcription promoters and/or alternate splicing have been found for this gene. [provided by RefSeq, Jul 2008] (NCBI Entrez Gene Database, 2172)
Link: http://www.ncbi.nlm.nih.gov/gene/2172
